Organism: Homo sapiens
Source: miEAA, miRWalk GO mature

microRNAs (6):
- hsa-miR-1-3p
- hsa-miR-26b-5p
- hsa-miR-331-3p
- hsa-miR-335-5p
- hsa-miR-615-3p
- hsa-miR-99b-3p

microRNA set: GO0032009 early phagosome
